# negative regulation of oxidative stress-induced neuron death (GO:1903204)

Organism: Homo sapiens
Source: miEAA, GO Annotations indirect mature

microRNAs (108):
- hsa-miR-93-5p
- hsa-miR-520e-3p
- hsa-miR-142-5p
- hsa-miR-505-3p
- hsa-miR-676-5p
- hsa-miR-7844-5p
- hsa-miR-520a-3p
- hsa-miR-641
- hsa-miR-4319
- hsa-miR-27a-3p
- hsa-miR-4422
- hsa-miR-646
- hsa-miR-4531
- hsa-miR-1270
- hsa-miR-4676-3p
- hsa-miR-124-3p
- hsa-miR-302c-3p
- hsa-miR-6083
- hsa-miR-4660
- hsa-miR-378e
- hsa-miR-670-5p
- hsa-miR-214-3p
- hsa-miR-373-3p
- hsa-miR-302e
- hsa-miR-4690-5p
- hsa-miR-4516
- hsa-miR-4693-5p
- hsa-miR-5703
- hsa-miR-520c-3p
- hsa-miR-4719
- hsa-miR-27b-3p
- hsa-miR-519d-3p
- hsa-miR-378d
- hsa-miR-20a-5p
- hsa-miR-620
- hsa-miR-21-5p
- hsa-miR-6833-5p
- hsa-miR-378b
- hsa-miR-335-5p
- hsa-miR-29a-3p
- hsa-miR-4796-3p
- hsa-miR-302a-5p
- hsa-miR-6835-3p
- hsa-miR-122-5p
- hsa-miR-302d-3p
- hsa-miR-4752
- hsa-miR-138-2-3p
- hsa-miR-372-3p
- hsa-miR-548c-3p
- hsa-miR-378c
- hsa-miR-9-5p
- hsa-miR-127-5p
- hsa-miR-378a-3p
- hsa-miR-548l
- hsa-miR-4742-5p
- hsa-miR-526b-3p
- hsa-miR-6769a-3p
- hsa-miR-378i
- hsa-miR-17-5p
- hsa-miR-452-5p
- hsa-miR-1283
- hsa-miR-196b-5p
- hsa-miR-562
- hsa-miR-342-3p
- hsa-miR-106a-5p
- hsa-miR-494-3p
- hsa-miR-106b-5p
- hsa-miR-520d-3p
- hsa-miR-421
- hsa-miR-4683
- hsa-miR-4434
- hsa-miR-4668-5p
- hsa-miR-302b-3p
- hsa-miR-9-3p
- hsa-miR-548n
- hsa-miR-877-5p
- hsa-miR-362-3p
- hsa-miR-20b-5p
- hsa-miR-345-3p
- hsa-miR-29b-3p
- hsa-miR-520b-3p
- hsa-miR-3943
- hsa-miR-5590-3p
- hsa-miR-7159-5p
- hsa-miR-539-5p
- hsa-miR-378h
- hsa-miR-7853-5p
- hsa-miR-4802-3p
- hsa-miR-4732-3p
- hsa-miR-4324
- hsa-miR-4323
- hsa-miR-3609
- hsa-miR-3617-5p
- hsa-miR-190a-3p
- hsa-miR-105-5p
- hsa-miR-378f
- hsa-miR-329-3p
- hsa-miR-125a-5p
- hsa-miR-4251
- hsa-miR-892c-3p
- hsa-miR-4638-3p
- hsa-miR-410-3p
- hsa-miR-422a
- hsa-miR-7847-3p
- hsa-miR-29c-3p
- hsa-miR-302a-3p
- hsa-miR-548ah-5p
- hsa-miR-125b-5p
